# AT3G10113 (part 3 of 6)

Organism: Arabidopsis thaliana
Source: AGRIS AtRegNet

DAP-seq targets, PMID 27203113, continued:
AT3G01327, AT3G01345, AT3G01360, AT3G01380, AT3G01472, AT3G01490, AT3G01516, AT3G01860, AT3G01870, AT3G01880, AT3G01920, AT3G01930, AT3G01940, AT3G01950, AT3G01961, AT3G02065, AT3G02080, AT3G02120, AT3G02160, AT3G02220, AT3G02250, AT3G02280, AT3G02290, AT3G02320, AT3G02460,
AT3G02490, AT3G02510, AT3G02530, AT3G02560, AT3G02610, AT3G02620, AT3G02630, AT3G02640, AT3G02670, AT3G02840, AT3G02880, AT3G02890, AT3G02910, AT3G02930, AT3G03000, AT3G03030, AT3G03070, AT3G03130, AT3G03170, AT3G03230, AT3G03240, AT3G03270, AT3G03272, AT3G03341, AT3G03360,
AT3G03400, AT3G03440, AT3G03510, AT3G03570, AT3G03580, AT3G03590, AT3G03670, AT3G03776, AT3G03790, AT3G03826, AT3G03852, AT3G03855, AT3G03880, AT3G03920, AT3G03930, AT3G03940, AT3G03960, AT3G03970, AT3G04010, AT3G04020, AT3G04140, AT3G04150, AT3G04170, AT3G04180, AT3G04181,
AT3G04184, AT3G04200, AT3G04330, AT3G04360, AT3G04440, AT3G04445, AT3G04470, AT3G04480, AT3G04485, AT3G04490, AT3G04500, AT3G04540, AT3G04545, AT3G04550, AT3G04600, AT3G04640, AT3G04660, AT3G04715, AT3G04721, AT3G04760, AT3G04820, AT3G04840, AT3G04855, AT3G04903, AT3G04920,
AT3G04950, AT3G04990, AT3G05050, AT3G05080, AT3G05110, AT3G05130, AT3G05150, AT3G05152, AT3G05155, AT3G05160, AT3G05170, AT3G05193, AT3G05220, AT3G05320, AT3G05327, AT3G05340, AT3G05400, AT3G05410, AT3G05425, AT3G05440, AT3G05460, AT3G05470, AT3G05545, AT3G05602, AT3G05610,
AT3G05640, AT3G05675, AT3G05685, AT3G05727, AT3G05730, AT3G05746, AT3G05770, AT3G05810, AT3G05830, AT3G05858, AT3G05860, AT3G05910, AT3G05932, AT3G05935, AT3G05936, AT3G05937, AT3G05940, AT3G05950, AT3G05980, AT3G05990, AT3G06000, AT3G06019, AT3G06070, AT3G06090, AT3G06125,
AT3G06130, AT3G06142, AT3G06145, AT3G06160, AT3G06170, AT3G06180, AT3G06240, AT3G06310, AT3G06410, AT3G06433, AT3G06450, AT3G06455, AT3G06470, AT3G06480, AT3G06530, AT3G06545, AT3G06570, AT3G06590, AT3G06620, AT3G06630, AT3G06660, AT3G06665, AT3G06670, AT3G06770, AT3G06778,
AT3G06870, AT3G06880, AT3G06962, AT3G06970, AT3G07010, AT3G07025, AT3G07030, AT3G07070, AT3G07080, AT3G07140, AT3G07150, AT3G07180, AT3G07200, AT3G07210, AT3G07230, AT3G07250, AT3G07280, AT3G07310, AT3G07320, AT3G07340, AT3G07350, AT3G07400, AT3G07460, AT3G07470, AT3G07510,
AT3G07522, AT3G07530, AT3G07550, AT3G07568, AT3G07620, AT3G07640, AT3G07660, AT3G07670, AT3G07690, AT3G07730, AT3G07760, AT3G07820, AT3G07830, AT3G07840, AT3G07930, AT3G07950, AT3G08030, AT3G08570, AT3G08610, AT3G08620, AT3G08650, AT3G08762, AT3G08790, AT3G08820, AT3G08840,
AT3G08880, AT3G08920, AT3G08930, AT3G09000, AT3G09010, AT3G09020, AT3G09032, AT3G09060, AT3G09110, AT3G09160, AT3G09250, AT3G09320, AT3G09405, AT3G09470, AT3G09505, AT3G09510, AT3G09540, AT3G09550, AT3G09620, AT3G09690, AT3G09735, AT3G09750, AT3G09830, AT3G09915, AT3G09950,
AT3G09980, AT3G10015, AT3G10020, AT3G10035, AT3G10040, AT3G10116, AT3G10120, AT3G10130, AT3G10180, AT3G10185, AT3G10200, AT3G10240, AT3G10300, AT3G10310, AT3G10350, AT3G10430, AT3G10460, AT3G10526, AT3G10530, AT3G10540, AT3G10585, AT3G10590, AT3G10750, AT3G10770, AT3G10780,
AT3G10810, AT3G10950, AT3G10970, AT3G10974, AT3G10980, AT3G11060, AT3G11130, AT3G11150, AT3G11160, AT3G11165, AT3G11180, AT3G11300, AT3G11310, AT3G11370, AT3G11402, AT3G11415, AT3G11420, AT3G11450, AT3G11505, AT3G11580, AT3G11590, AT3G11591, AT3G11600, AT3G11620, AT3G11673,
AT3G11680, AT3G11690, AT3G11720, AT3G11740, AT3G11800, AT3G11825, AT3G11830, AT3G11850, AT3G11860, AT3G11870, AT3G11880, AT3G11930, AT3G11960, AT3G11964, AT3G11990, AT3G12020, AT3G12030, AT3G12040, AT3G12340, AT3G12410, AT3G12430, AT3G12510, AT3G12590, AT3G12620, AT3G12640,
AT3G12710, AT3G12830, AT3G12835, AT3G12840, AT3G12900, AT3G12910, AT3G12915, AT3G12930, AT3G12965, AT3G12970, AT3G12977, AT3G12981, AT3G13000, AT3G13010, AT3G13030, AT3G13062, AT3G13120, AT3G13140, AT3G13175, AT3G13210, AT3G13224, AT3G13225, AT3G13228, AT3G13240, AT3G13250,
AT3G13260, AT3G13270, AT3G13310, AT3G13340, AT3G13370, AT3G13430, AT3G13433, AT3G13480, AT3G13525, AT3G13560, AT3G13580, AT3G13590, AT3G13594, AT3G13610, AT3G13630, AT3G13650, AT3G13662, AT3G13670, AT3G13672, AT3G13700, AT3G13740, AT3G13800, AT3G13820, AT3G13882, AT3G13900,
AT3G13910, AT3G13940, AT3G13950, AT3G13980, AT3G14030, AT3G14060, AT3G14075, AT3G14170, AT3G14172, AT3G14200, AT3G14205, AT3G14240, AT3G14260, AT3G14280, AT3G14320, AT3G14340, AT3G14360, AT3G14380, AT3G14410, AT3G14431, AT3G14452, AT3G14475, AT3G14490, AT3G14500, AT3G14517,
AT3G14540, AT3G14595, AT3G14780, AT3G14800, AT3G14820, AT3G14830, AT3G14840, AT3G14855, AT3G14880, AT3G14920, AT3G14960, AT3G14981, AT3G15040, AT3G15070, AT3G15111, AT3G15115, AT3G15160, AT3G15180, AT3G15220, AT3G15250, AT3G15290, AT3G15330, AT3G15350, AT3G15351, AT3G15357,
AT3G15358, AT3G15380, AT3G15420, AT3G15440, AT3G15450, AT3G15470, AT3G15480, AT3G15490, AT3G15518, AT3G15520, AT3G15530, AT3G15534, AT3G15536, AT3G15548, AT3G15578, AT3G15610, AT3G15630, AT3G15640, AT3G15650, AT3G15670, AT3G15680, AT3G15700, AT3G15720, AT3G15750, AT3G15760,
AT3G15830, AT3G15860, AT3G15870, AT3G15900, AT3G15920, AT3G15940, AT3G15970, AT3G15980, AT3G16020, AT3G16040, AT3G16060, AT3G16160, AT3G16180, AT3G16190, AT3G16280, AT3G16310, AT3G16330, AT3G16350, AT3G16370, AT3G16432, AT3G16510, AT3G16560, AT3G16565, AT3G16580, AT3G16590,
AT3G16660, AT3G16680, AT3G16712, AT3G16750, AT3G16800, AT3G16895, AT3G16930, AT3G16940, AT3G17050, AT3G17060, AT3G17080, AT3G17100, AT3G17110, AT3G17120, AT3G17130, AT3G17150, AT3G17152, AT3G17155, AT3G17190, AT3G17200, AT3G17225, AT3G17230, AT3G17250, AT3G17261, AT3G17265,
AT3G17290, AT3G17340, AT3G17350, AT3G17380, AT3G17410, AT3G17430, AT3G17450, AT3G17500, AT3G17520, AT3G17530, AT3G17560, AT3G17570, AT3G17680, AT3G17780, AT3G17800, AT3G17830, AT3G17890, AT3G17920, AT3G17950, AT3G17998, AT3G18020, AT3G18060, AT3G18145, AT3G18230, AT3G18235,
AT3G18250, AT3G18282, AT3G18291, AT3G18410, AT3G18500, AT3G18560, AT3G18580, AT3G18680, AT3G18700, AT3G18720, AT3G18770, AT3G18773, AT3G18777, AT3G18779, AT3G18790, AT3G18840, AT3G18845, AT3G18900, AT3G18940, AT3G18950, AT3G18952, AT3G18960, AT3G19010, AT3G19030, AT3G19055,
AT3G19085, AT3G19100, AT3G19200, AT3G19274, AT3G19320, AT3G19323, AT3G19340, AT3G19360, AT3G19370, AT3G19390, AT3G19400, AT3G19430, AT3G19440, AT3G19470, AT3G19500, AT3G19520, AT3G19540, AT3G19550, AT3G19595, AT3G19620, AT3G19663, AT3G19680, AT3G19740, AT3G19850, AT3G19870,
AT3G19880, AT3G19890, AT3G19895, AT3G19910, AT3G19920, AT3G19940, AT3G19950, AT3G19970, AT3G20010, AT3G20015, AT3G20030, AT3G20200, AT3G20220, AT3G20240, AT3G20270, AT3G20300, AT3G20340, AT3G20362, AT3G20380, AT3G20390, AT3G20395, AT3G20430, AT3G20450, AT3G20490, AT3G20510,
AT3G20530, AT3G20555, AT3G20557, AT3G20590, AT3G20610, AT3G20620, AT3G20640, AT3G20650, AT3G20705, AT3G20800, AT3G20820, AT3G20870, AT3G20885, AT3G20920, AT3G21000, AT3G21100, AT3G21130, AT3G21140, AT3G21320, AT3G21330, AT3G21338, AT3G21351, AT3G21380, AT3G21390, AT3G21410,
AT3G21450, AT3G21470, AT3G21475, AT3G21481, AT3G21540, AT3G21570, AT3G21620, AT3G21650, AT3G21670, AT3G21680, AT3G21690, AT3G21710, AT3G21755, AT3G21770, AT3G21810, AT3G21910, AT3G21940, AT3G21945, AT3G21950, AT3G21970, AT3G21980, AT3G21985, AT3G22053, AT3G22072, AT3G22100,
AT3G22104, AT3G22136, AT3G22142, AT3G22150, AT3G22160, AT3G22180, AT3G22210, AT3G22220, AT3G22230, AT3G22240, AT3G22250, AT3G22260, AT3G22345, AT3G22410, AT3G22415, AT3G22421, AT3G22430, AT3G22450, AT3G22492, AT3G22530, AT3G22540, AT3G22550, AT3G22555, AT3G22560, AT3G22570,
AT3G22580, AT3G22690, AT3G22710, AT3G22750, AT3G22810, AT3G22850, AT3G22910, AT3G22920, AT3G22961, AT3G22968, AT3G22970, AT3G22980, AT3G23040, AT3G23060, AT3G23080, AT3G23085, AT3G23090, AT3G23109, AT3G23145, AT3G23160, AT3G23171, AT3G23200, AT3G23245, AT3G23260, AT3G23270,
AT3G23300, AT3G23310, AT3G23330, AT3G23370, AT3G23390, AT3G23450, AT3G23470, AT3G23480, AT3G23530, AT3G23540, AT3G23570, AT3G23605, AT3G23620, AT3G23650, AT3G23660, AT3G23740, AT3G23750, AT3G23760, AT3G23840, AT3G23850, AT3G23860, AT3G23870, AT3G23880, AT3G23900, AT3G23910,
AT3G23940, AT3G23950, AT3G23955, AT3G23970, AT3G24040, AT3G24060, AT3G24065, AT3G24070, AT3G24080, AT3G24100, AT3G24120, AT3G24130, AT3G24150, AT3G24180, AT3G24200, AT3G24210, AT3G24216, AT3G24240, AT3G24332, AT3G24390, AT3G24420, AT3G24450, AT3G24460, AT3G24465, AT3G24480,
AT3G24490, AT3G24506, AT3G24508, AT3G24510, AT3G24513, AT3G24517, AT3G24535, AT3G24615, AT3G24640, AT3G24670, AT3G24680, AT3G24690, AT3G24700, AT3G24750, AT3G24760, AT3G24790, AT3G24840, AT3G24870, AT3G24927, AT3G25013, AT3G25030, AT3G25080, AT3G25090, AT3G25120, AT3G25182,
AT3G25200, AT3G25233, AT3G25260, AT3G25280, AT3G25290, AT3G25400, AT3G25430, AT3G25510, AT3G25590, AT3G25597, AT3G25600, AT3G25610, AT3G25630, AT3G25640, AT3G25660, AT3G25680, AT3G25715, AT3G25719, AT3G25720, AT3G25725, AT3G25750, AT3G25790, AT3G25795, AT3G25805, AT3G25810,
AT3G25840, AT3G25870, AT3G25950, AT3G25960, AT3G25990, AT3G26000, AT3G26010, AT3G26080, AT3G26100, AT3G26130, AT3G26134, AT3G26235, AT3G26240, AT3G26260, AT3G26265, AT3G26440, AT3G26450, AT3G26470, AT3G26486, AT3G26490, AT3G26510, AT3G26511, AT3G26530, AT3G26539, AT3G26590,
AT3G26610, AT3G26612, AT3G26616, AT3G26742, AT3G26747, AT3G26750, AT3G26760, AT3G26782, AT3G26800, AT3G26805, AT3G26820, AT3G26850, AT3G26855, AT3G26860, AT3G26880, AT3G26910, AT3G26922, AT3G26950, AT3G27025, AT3G27040, AT3G27090, AT3G27100, AT3G27110, AT3G27120, AT3G27140,
AT3G27150, AT3G27180, AT3G27210, AT3G27230, AT3G27240, AT3G27270, AT3G27290, AT3G27321, AT3G27325, AT3G27327, AT3G27328, AT3G27329, AT3G27350, AT3G27360, AT3G27390, AT3G27410, AT3G27415, AT3G27425, AT3G27450, AT3G27470, AT3G27540, AT3G27590, AT3G27680, AT3G27700, AT3G27770,
AT3G27800, AT3G27809, AT3G27831, AT3G27835, AT3G27870, AT3G27880, AT3G27883, AT3G27884, AT3G27900, AT3G27906, AT3G27910, AT3G27930, AT3G27950, AT3G27965, AT3G27968, AT3G27980, AT3G27999, AT3G28005, AT3G28010, AT3G28020, AT3G28040, AT3G28120, AT3G28140, AT3G28153, AT3G28155,
AT3G28157, AT3G28170, AT3G28190, AT3G28193, AT3G28200, AT3G28220, AT3G28223, AT3G28270, AT3G28280, AT3G28291, AT3G28295, AT3G28310, AT3G28321, AT3G28350, AT3G28370, AT3G28400, AT3G28410, AT3G28412, AT3G28420, AT3G28430, AT3G28440, AT3G28490, AT3G28510, AT3G28520, AT3G28530,
AT3G28540, AT3G28550, AT3G28560, AT3G28570, AT3G28600, AT3G28640, AT3G28660, AT3G28680, AT3G28695, AT3G28700, AT3G28710, AT3G28715, AT3G28780, AT3G28800, AT3G28810, AT3G28850, AT3G28855, AT3G28880, AT3G28900, AT3G28915, AT3G28918, AT3G28923, AT3G28925, AT3G28940, AT3G28950,
AT3G28958, AT3G28980, AT3G28985, AT3G28990, AT3G29000, AT3G29034, AT3G29050, AT3G29075, AT3G29080, AT3G29105, AT3G29110, AT3G29120, AT3G29130, AT3G29140, AT3G29152, AT3G29153, AT3G29175, AT3G29180, AT3G29185, AT3G29220, AT3G29255, AT3G29260, AT3G29265, AT3G29300, AT3G29330,
AT3G29385, AT3G29410, AT3G29420, AT3G29431, AT3G29450, AT3G29515, AT3G29560, AT3G29570, AT3G29572, AT3G29577, AT3G29618, AT3G29620, AT3G29630, AT3G29633, AT3G29634, AT3G29635, AT3G29636, AT3G29639, AT3G29642, AT3G29643, AT3G29644, AT3G29647, AT3G29648, AT3G29660, AT3G29680,
AT3G29690, AT3G29725, AT3G29734, AT3G29736, AT3G29738, AT3G29755, AT3G29762, AT3G29767, AT3G29769, AT3G29771, AT3G29772, AT3G29773, AT3G29774, AT3G29781, AT3G29784, AT3G29785, AT3G29790, AT3G29791, AT3G29796, AT3G29797, AT3G29800, AT3G29805, AT3G29820, AT3G29830, AT3G30110,
AT3G30122, AT3G30145, AT3G30147, AT3G30150, AT3G30160, AT3G30170, AT3G30183, AT3G30187, AT3G30200, AT3G30213, AT3G30216, AT3G30245, AT3G30247, AT3G30250, AT3G30280, AT3G30281, AT3G30310, AT3G30320, AT3G30330, AT3G30335, AT3G30345, AT3G30370, AT3G30380, AT3G30388, AT3G30390,
AT3G30391, AT3G30393, AT3G30400, AT3G30416, AT3G30418, AT3G30456, AT3G30460, AT3G30520, AT3G30570, AT3G30580, AT3G30680, AT3G30685, AT3G30690, AT3G30705, AT3G30711, AT3G30712, AT3G30714, AT3G30721, AT3G30722, AT3G30727, AT3G30737, AT3G30740, AT3G30745, AT3G30750, AT3G30751,
AT3G30760, AT3G30778, AT3G30803, AT3G30813, AT3G30821, AT3G30834, AT3G30836, AT3G30840, AT3G30841, AT3G30843, AT3G30845, AT3G30847, AT3G30849, AT3G30852, AT3G30867, AT3G30875, AT3G31023, AT3G31068, AT3G31312, AT3G31317, AT3G31320, AT3G31340, AT3G31360, AT3G31365, AT3G31367,
AT3G31373, AT3G31420, AT3G31425, AT3G31430, AT3G31460, AT3G31475, AT3G31500, AT3G31540, AT3G31900, AT3G31905, AT3G31908, AT3G31909, AT3G31910, AT3G31945, AT3G31960, AT3G31970, AT3G31990, AT3G32021, AT3G32027, AT3G32029, AT3G32035, AT3G32036, AT3G32040, AT3G32043, AT3G32047,
AT3G32050, AT3G32060, AT3G32091, AT3G32112, AT3G32168, AT3G32176, AT3G32200, AT3G32240, AT3G32260, AT3G32275, AT3G32280, AT3G32305, AT3G32360, AT3G32373, AT3G32389, AT3G32425, AT3G32894, AT3G32895, AT3G32914, AT3G32925, AT3G32940, AT3G32960, AT3G32975, AT3G32980, AT3G33009,
AT3G33011, AT3G33025, AT3G33055, AT3G33058, AT3G33065, AT3G33070, AT3G33080, AT3G33103, AT3G33148, AT3G33151, AT3G33163, AT3G33169, AT3G33172, AT3G33528, AT3G33565, AT3G33572, AT3G33575, AT3G39230, AT3G42047, AT3G42052, AT3G42086, AT3G42090, AT3G42100, AT3G42115, AT3G42130,
AT3G42148, AT3G42155, AT3G42160, AT3G42182, AT3G42186, AT3G42190, AT3G42200, AT3G42203, AT3G42206, AT3G42220, AT3G42240, AT3G42245, AT3G42250, AT3G42316, AT3G42320, AT3G42350, AT3G42380, AT3G42386, AT3G42390, AT3G42430, AT3G42433, AT3G42440, AT3G42445, AT3G42450, AT3G42460,
AT3G42474, AT3G42475, AT3G42480, AT3G42520, AT3G42535, AT3G42540, AT3G42542, AT3G42550, AT3G42600, AT3G42621, AT3G42622, AT3G42626, AT3G42656, AT3G42660, AT3G42710, AT3G42721, AT3G42722, AT3G42727, AT3G42763, AT3G42770, AT3G42780, AT3G42786, AT3G42791, AT3G42794, AT3G42800,
AT3G42803, AT3G42806, AT3G42810, AT3G42820, AT3G42835, AT3G42836, AT3G42837, AT3G42850, AT3G42886, AT3G42890, AT3G42900, AT3G42910, AT3G42920, AT3G42922, AT3G42924, AT3G42930, AT3G42950, AT3G42970, AT3G42980, AT3G43005, AT3G43020, AT3G43025, AT3G43090, AT3G43100, AT3G43120,
AT3G43123, AT3G43142, AT3G43146, AT3G43158, AT3G43170, AT3G43175, AT3G43200, AT3G43220, AT3G43240, AT3G43270, AT3G43280, AT3G43291, AT3G43310, AT3G43315, AT3G43320, AT3G43330, AT3G43350, AT3G43352, AT3G43357, AT3G43358, AT3G43360, AT3G43402, AT3G43410, AT3G43420, AT3G43425,
AT3G43430, AT3G43431, AT3G43436, AT3G43442, AT3G43500, AT3G43510, AT3G43540, AT3G43546, AT3G43550, AT3G43575, AT3G43580, AT3G43583, AT3G43622, AT3G43635, AT3G43652, AT3G43670, AT3G43675, AT3G43710, AT3G43715, AT3G43722, AT3G43726, AT3G43730, AT3G43740, AT3G43750, AT3G43770,
AT3G43826, AT3G43828, AT3G43830, AT3G43832, AT3G43833, AT3G43835, AT3G43840, AT3G43850, AT3G43880, AT3G43900, AT3G43930, AT3G43950, AT3G43960, AT3G43980, AT3G43990, AT3G44000, AT3G44035, AT3G44050, AT3G44070, AT3G44091, AT3G44093, AT3G44096, AT3G44100, AT3G44120, AT3G44140,
AT3G44150, AT3G44171, AT3G44190, AT3G44205, AT3G44212, AT3G44215, AT3G44235, AT3G44240, AT3G44245, AT3G44261, AT3G44262, AT3G44264, AT3G44280, AT3G44326, AT3G44330, AT3G44390, AT3G44425, AT3G44440, AT3G44450, AT3G44510, AT3G44516, AT3G44570, AT3G44605, AT3G44610, AT3G44640,
AT3G44690, AT3G44700, AT3G44704, AT3G44705, AT3G44710, AT3G44713, AT3G44718, AT3G44757, AT3G44760, AT3G44765, AT3G44780, AT3G44798, AT3G44800, AT3G44820, AT3G44830, AT3G44935, AT3G44940, AT3G44950, AT3G44955, AT3G44960, AT3G44970, AT3G44980, AT3G45040, AT3G45070, AT3G45080,
AT3G45090, AT3G45093, AT3G45095, AT3G45110, AT3G45160, AT3G45180, AT3G45200, AT3G45210, AT3G45220, AT3G45230, AT3G45242, AT3G45243, AT3G45245, AT3G45248, AT3G45252, AT3G45253, AT3G45260, AT3G45270, AT3G45275, AT3G45285, AT3G45310, AT3G45410, AT3G45430, AT3G45460, AT3G45480,
AT3G45500, AT3G45525, AT3G45530, AT3G45540, AT3G45560, AT3G45620, AT3G45630, AT3G45670, AT3G45673, AT3G45680, AT3G45690, AT3G45710, AT3G45730, AT3G45740, AT3G45750, AT3G45760, AT3G45770, AT3G45775, AT3G45800, AT3G45810, AT3G45820, AT3G45840, AT3G45851, AT3G45900, AT3G45910,
AT3G45940, AT3G45990, AT3G46080, AT3G46086, AT3G46110, AT3G46140, AT3G46170, AT3G46186, AT3G46190, AT3G46206, AT3G46240, AT3G46260, AT3G46270, AT3G46280, AT3G46320, AT3G46340, AT3G46345, AT3G46350, AT3G46360, AT3G46370, AT3G46380, AT3G46400, AT3G46410, AT3G46420, AT3G46430,
AT3G46470, AT3G46480, AT3G46490, AT3G46500, AT3G46585, AT3G46600, AT3G46610, AT3G46614, AT3G46630, AT3G46666, AT3G46680, AT3G46700, AT3G46710, AT3G46720, AT3G46850, AT3G46870, AT3G46880, AT3G46890, AT3G46910, AT3G46930, AT3G47020, AT3G47100, AT3G47150, AT3G47160, AT3G47180,
AT3G47190, AT3G47200, AT3G47210, AT3G47240, AT3G47250, AT3G47295, AT3G47330, AT3G47341, AT3G47342, AT3G47370, AT3G47380, AT3G47490, AT3G47510, AT3G47530, AT3G47550, AT3G47590, AT3G47610, AT3G47650, AT3G47680, AT3G47800, AT3G47836, AT3G47890, AT3G47920, AT3G47940, AT3G47965,
AT3G47980, AT3G48120, AT3G48180, AT3G48185, AT3G48195, AT3G48208, AT3G48220, AT3G48230, AT3G48346, AT3G48410, AT3G48440, AT3G48460, AT3G48480, AT3G48490, AT3G48510, AT3G48515, AT3G48526, AT3G48550, AT3G48640, AT3G48650, AT3G48710, AT3G48745, AT3G48820, AT3G48830, AT3G48840,
AT3G48860, AT3G48900, AT3G48940, AT3G48950, AT3G48970, AT3G48980, AT3G49000, AT3G49030, AT3G49070, AT3G49100, AT3G49115, AT3G49130, AT3G49160, AT3G49162, AT3G49200, AT3G49210, AT3G49220, AT3G49300, AT3G49305, AT3G49307, AT3G49320, AT3G49340, AT3G49350, AT3G49400, AT3G49410,
AT3G49440, AT3G49460, AT3G49480, AT3G49490, AT3G49520, AT3G49540, AT3G49550, AT3G49560, AT3G49610, AT3G49630, AT3G49640, AT3G49710, AT3G49765, AT3G49770, AT3G49796, AT3G49800, AT3G49890, AT3G49900, AT3G49910, AT3G49930, AT3G49950, AT3G49970, AT3G49980, AT3G50010, AT3G50020,
AT3G50040, AT3G50090, AT3G50120, AT3G50130, AT3G50140, AT3G50150, AT3G50160, AT3G50170, AT3G50180, AT3G50210, AT3G50230, AT3G50270, AT3G50301, AT3G50337, AT3G50340, AT3G50350, AT3G50376, AT3G50380, AT3G50490, AT3G50540, AT3G50560, AT3G50570, AT3G50580, AT3G50590, AT3G50610,
AT3G50620, AT3G50625, AT3G50640, AT3G50651, AT3G50695, AT3G50710, AT3G50720, AT3G50764, AT3G50808, AT3G50840, AT3G50850, AT3G50880, AT3G50895, AT3G50925, AT3G50940, AT3G50990, AT3G51000, AT3G51010, AT3G51090, AT3G51120, AT3G51150, AT3G51200, AT3G51250, AT3G51270, AT3G51280,
AT3G51290, AT3G51325, AT3G51350, AT3G51370, AT3G51400, AT3G51440, AT3G51450, AT3G51560, AT3G51570, AT3G51620, AT3G51642, AT3G51660, AT3G51690, AT3G51700, AT3G51710, AT3G51720, AT3G51730, AT3G51750, AT3G51870, AT3G51950, AT3G52030, AT3G52120, AT3G52220, AT3G52302, AT3G52360,
AT3G52440, AT3G52480, AT3G52500, AT3G52510, AT3G52530, AT3G52605, AT3G52690, AT3G52700, AT3G52710, AT3G52730, AT3G52740, AT3G52748, AT3G52790, AT3G52800, AT3G52830, AT3G52860, AT3G52870, AT3G52920, AT3G52950, AT3G52955, AT3G52960, AT3G52990, AT3G53010, AT3G53040, AT3G53065,
AT3G53075, AT3G53080, AT3G53100, AT3G53190, AT3G53250, AT3G53270, AT3G53330, AT3G53365, AT3G53403, AT3G53440, AT3G53550, AT3G53560, AT3G53580, AT3G53590, AT3G53630, AT3G53668, AT3G53680, AT3G53810, AT3G53830, AT3G53840, AT3G53890, AT3G53930, AT3G53950, AT3G53960, AT3G53980,
AT3G53990, AT3G54040, AT3G54060, AT3G54070, AT3G54100, AT3G54150, AT3G54190, AT3G54200, AT3G54210, AT3G54240, AT3G54250, AT3G54270, AT3G54290, AT3G54366, AT3G54400, AT3G54410, AT3G54450, AT3G54460, AT3G54470, AT3G54550, AT3G54570, AT3G54580, AT3G54680, AT3G54730, AT3G54750,
AT3G54760, AT3G54780, AT3G54800, AT3G54802, AT3G54880, AT3G54910, AT3G54925, AT3G54940, AT3G54980, AT3G55020, AT3G55070, AT3G55080, AT3G55160, AT3G55170, AT3G55180, AT3G55190, AT3G55252, AT3G55410, AT3G55420, AT3G55485, AT3G55540, AT3G55550, AT3G55573, AT3G55580, AT3G55640,
AT3G55650, AT3G55672, AT3G55677, AT3G55710, AT3G55720, AT3G55735, AT3G55780, AT3G55795, AT3G55840, AT3G55860, AT3G55870, AT3G55890, AT3G55930, AT3G55940, AT3G55960, AT3G56010, AT3G56020, AT3G56050, AT3G56060, AT3G56085, AT3G56130, AT3G56140, AT3G56160, AT3G56200, AT3G56210,
AT3G56260, AT3G56270, AT3G56310, AT3G56330, AT3G56340, AT3G56390, AT3G56408, AT3G56580, AT3G56610, AT3G56670, AT3G56720, AT3G56770, AT3G56780, AT3G56810, AT3G56880, AT3G56891, AT3G56920, AT3G56930, AT3G57000, AT3G57010, AT3G57020, AT3G57030, AT3G57070, AT3G57110, AT3G57120,
AT3G57160, AT3G57250, AT3G57280, AT3G57350, AT3G57370, AT3G57400, AT3G57460, AT3G57470, AT3G57540, AT3G57580, AT3G57620, AT3G57680, AT3G57750, AT3G57770, AT3G57780, AT3G57800, AT3G57840, AT3G57850, AT3G57854, AT3G57940, AT3G57950, AT3G58020, AT3G58030, AT3G58050, AT3G58060,
AT3G58080, AT3G58110, AT3G58193, AT3G58250, AT3G58270, AT3G58290, AT3G58300, AT3G58310, AT3G58330, AT3G58370, AT3G58380, AT3G58390, AT3G58430, AT3G58540, AT3G58560, AT3G58570, AT3G58580, AT3G58590, AT3G58600, AT3G58630, AT3G58640, AT3G58690, AT3G58730, AT3G58760, AT3G58795,
AT3G58930, AT3G58940, AT3G58960, AT3G59020, AT3G59052, AT3G59110, AT3G59120, AT3G59170, AT3G59180, AT3G59210, AT3G59230, AT3G59240, AT3G59250, AT3G59260, AT3G59290, AT3G59300, AT3G59310, AT3G59350, AT3G59370, AT3G59415, AT3G59430, AT3G59440, AT3G59470, AT3G59480, AT3G59490,
AT3G59500, AT3G59570, AT3G59620, AT3G59630, AT3G59640, AT3G59650, AT3G59710, AT3G59730, AT3G59750, AT3G59780, AT3G59845, AT3G59850, AT3G59870, AT3G59923, AT3G59940, AT3G59950, AT3G60050, AT3G60075, AT3G60090, AT3G60110, AT3G60150, AT3G60180, AT3G60200, AT3G60238, AT3G60286,
AT3G60300, AT3G60318, AT3G60370, AT3G60380, AT3G60440, AT3G60470, AT3G60490, AT3G60510, AT3G60520, AT3G60610, AT3G60613, AT3G60647, AT3G60680, AT3G60690, AT3G60700, AT3G60710, AT3G60730, AT3G60750, AT3G60760, AT3G60810, AT3G60910, AT3G60920, AT3G60960, AT3G60961, AT3G60980,
AT3G61035, AT3G61118, AT3G61160, AT3G61185, AT3G61260, AT3G61280, AT3G61290, AT3G61370, AT3G61389, AT3G61490, AT3G61500, AT3G61571, AT3G61678, AT3G61690, AT3G61700, AT3G61721, AT3G61840, AT3G61900, AT3G61920, AT3G61962, AT3G62010, AT3G62060, AT3G62070, AT3G62080, AT3G62110,
AT3G62160, AT3G62190, AT3G62260, AT3G62270, AT3G62320, AT3G62336, AT3G62350, AT3G62380, AT3G62422, AT3G62430, AT3G62490, AT3G62499, AT3G62510, AT3G62529, AT3G62550, AT3G62560, AT3G62570, AT3G62620, AT3G62630, AT3G62650, AT3G62710, AT3G62790, AT3G62820, AT3G62850, AT3G62860,
AT3G62870, AT3G62900, AT3G62907, AT3G62940, AT3G62960, AT3G62988, AT3G63006, AT3G63020, AT3G63040, AT3G63070, AT3G63210, AT3G63220, AT3G63233, AT3G63240, AT3G63340, AT3G63380, AT3G63400, AT3G66654, AT4G00070, AT4G00085, AT4G00124, AT4G00130, AT4G00170, AT4G00225, AT4G00238,
AT4G00270, AT4G00290, AT4G00305, AT4G00356, AT4G00390, AT4G00413, AT4G00420, AT4G00467, AT4G00585, AT4G00600, AT4G00670, AT4G00695, AT4G00700, AT4G00753, AT4G00780, AT4G00870, AT4G00872, AT4G00880, AT4G00890, AT4G00895, AT4G00920, AT4G00940, AT4G01000, AT4G01030, AT4G01090,
AT4G01130, AT4G01140, AT4G01150, AT4G01170, AT4G01210, AT4G01230, AT4G01240, AT4G01270, AT4G01290, AT4G01330, AT4G01335, AT4G01390, AT4G01455, AT4G01460, AT4G01490, AT4G01505, AT4G01516, AT4G01530, AT4G01575, AT4G01670, AT4G01671, AT4G01760, AT4G01860, AT4G01883, AT4G01890,
AT4G01895, AT4G01925, AT4G01960, AT4G01975, AT4G01985, AT4G02005, AT4G02100, AT4G02110, AT4G02120, AT4G02140, AT4G02170, AT4G02180, AT4G02190, AT4G02210, AT4G02317, AT4G02320, AT4G02325, AT4G02340, AT4G02370, AT4G02410, AT4G02465, AT4G02480, AT4G02487, AT4G02489, AT4G02490,
AT4G02541, AT4G02580, AT4G02610, AT4G02620, AT4G02630, AT4G02655, AT4G02660, AT4G02733, AT4G02750, AT4G02830, AT4G02910, AT4G02930, AT4G02950, AT4G03063, AT4G03100, AT4G03113, AT4G03130, AT4G03150, AT4G03160, AT4G03170, AT4G03260, AT4G03290, AT4G03292, AT4G03340, AT4G03376,
AT4G03380, AT4G03420, AT4G03470, AT4G03505, AT4G03530, AT4G03540, AT4G03565, AT4G03570, AT4G03580, AT4G03590, AT4G03610, AT4G03630, AT4G03640, AT4G03660, AT4G03680, AT4G03695, AT4G03710, AT4G03723, AT4G03730, AT4G03740, AT4G03800, AT4G03810, AT4G03811, AT4G03813, AT4G03816,
AT4G03820, AT4G03824, AT4G03870, AT4G03876, AT4G03890, AT4G03911, AT4G03916, AT4G03920, AT4G03940, AT4G03965, AT4G04000, AT4G04010, AT4G04070, AT4G04077, AT4G04100, AT4G04140, AT4G04190, AT4G04230, AT4G04245, AT4G04255, AT4G04260, AT4G04290, AT4G04293, AT4G04296, AT4G04300,
AT4G04313, AT4G04316, AT4G04360, AT4G04390, AT4G04392, AT4G04407, AT4G04408, AT4G04410, AT4G04426, AT4G04460, AT4G04495, AT4G04520, AT4G04545, AT4G04547, AT4G04580, AT4G04601, AT4G04630, AT4G04632, AT4G04635, AT4G04690, AT4G04693, AT4G04730, AT4G04750, AT4G04790, AT4G04820,
AT4G04925, AT4G04940, AT4G04957, AT4G04960, AT4G04972, AT4G04990, AT4G05060, AT4G05070, AT4G05071, AT4G05087, AT4G05091, AT4G05145, AT4G05150, AT4G05170, AT4G05230, AT4G05240, AT4G05260, AT4G05290, AT4G05370, AT4G05380, AT4G05400, AT4G05430, AT4G05460, AT4G05470, AT4G05475,
AT4G05494, AT4G05500, AT4G05523, AT4G05540, AT4G05580, AT4G05585, AT4G05586, AT4G05590, AT4G05594, AT4G05595, AT4G05620, AT4G05630, AT4G05631, AT4G05635, AT4G06489, AT4G06493, AT4G06498, AT4G06521, AT4G06522, AT4G06525, AT4G06535, AT4G06537, AT4G06538, AT4G06549, AT4G06556,
AT4G06558, AT4G06568, AT4G06571, AT4G06597, AT4G06598, AT4G06600, AT4G06611, AT4G06612, AT4G06619, AT4G06632, AT4G06636, AT4G06639, AT4G06644, AT4G06646, AT4G06648, AT4G06650, AT4G06658, AT4G06674, AT4G06676, AT4G06684, AT4G06692, AT4G06700, AT4G06748, AT4G06750, AT4G06752
